# Clinodactyly of fingers

Organism: Homo sapiens
Source: DisGeNET, curated associations
Class: Congenital Abnormality

Associated genes (4):
- ABL1 (ABL proto-oncogene 1, non-receptor tyrosine kinase): score 0.40; GENOMICS_ENGLAND; 1 papers
- TFAP2B (transcription factor AP-2 beta): score 0.31; GENOMICS_ENGLAND; 1 papers
- TFAP2A (transcription factor AP-2 alpha): score 0.30; GENOMICS_ENGLAND; 1 papers
- TBX22 (T-box transcription factor 22): score 0.30; GENOMICS_ENGLAND; 1 papers

UMLS: C0265610
